Organism: Rattus norvegicus
Source: Rat Genome Database Pathway Ontology annotations
Evidence codes: IEA electronic annotation

Genes annotated directly: IEA from KEGG (14):
A4galt, B3galnt1, B3galt5, Fut1, Fut2, Fut9, Gla, Hexa, Hexb, Naga, Sec1, St3gal1, St3gal2, St8sia1

Pathway: globoside metabolic pathway
Those metabolic reactions involved in the synthesis, utilization and/or degradation of globosides - glycosphingolipids containing acetylated amino sugars and simple hexoses.
Identifier: PW:0000196
Parent terms: is a glycosphingolipid metabolic pathway
